1-(2-chlorobenzyl)-5'-phenyl-3'H-spiro(indoline-3,2'-(1,3,4)thiadiazol)-2-one
Homo sapiens, Harmonizome dataset CTD Gene-Chemical Interactions

Link: http://ctdbase.org/detail.go?type=chem&acc=C569107
Set type: chemical
Association: gene-chemical associations by manual literature curation
Measurement: association by literature curation

Genes (23):
CCNB1 NFKBIB CASP2 PARP1 TNIP1 MMP9 MMP1 CASP3 CCAR1 ANAPC2 NTF3 MMP2 NFKBIA RAC1 CDC20 CDH1 CDKN1B MMP10 CASP9 TNIP2 CASP8 CDKN1A MYC
